diffuse idiopathic skeletal hyperostosis
Xenopus tropicalis, Alliance of Genome Resources disease annotations

A calcinosis that is the calcification or a bony hardening of ligaments in areas where they attach to your spine.

Identifier: DOID:6652
Synonyms: ankylosing vertebral hyperostosis with tylosis; DISH; disseminated idiopathic skeletal hyperostosis; Forestier's Disease; Forestier disease; Forestier Rotes disease
Parent terms: is a calcinosis; is a hyperostosis; is a Spinal Osteophytosis
Evidence codes: IEA electronic annotation

Associated genes (1):
- slc29a1 (solute carrier family 29 member 1 (Augustine blood group)): implicated via orthology, IEA based on Slc29a1 (Mmu)
